# PD233681

Organism: Homo sapiens
Source: Probes & Drugs

Targets (7):
- FTL (ferritin light chain): biochemical pActivity 4.4
- HTT (huntingtin): biochemical pActivity 4.6
- KMT2A (lysine methyltransferase 2A): biochemical pActivity 4.8
- LEF: biochemical pActivity 5.6
- MAPT (microtubule associated protein tau): biochemical pActivity 4.55
- MEN1 (menin 1): biochemical pActivity 4.8
- RORC (RAR related orphan receptor C): biochemical pActivity 5.45
